Organism: Homo sapiens
Source: Harmonizome dataset TISSUES Text-mining Tissue Protein Expression Evidence Scores
Set type: tissue
Association: protein-tissue associations from automated text-mining of biomedical literature
Measurement: association by text-mining

Genes (27):
- CALB1 (calbindin 1)
- NAA10 (N-alpha-acetyltransferase 10, NatA catalytic subunit)
- PLLP (plasmolipin)
- PVALB (parvalbumin)
- DTNA (dystrobrevin alpha)
- VIM (vimentin)
- SDF4 (stromal cell derived factor 4)
- CALB2 (calbindin 2)
- PCSK7 (proprotein convertase subtilisin/kexin type 7)
- ATXN3 (ataxin 3)
- RAB3A (RAB3A, member RAS oncogene family)
- ACHE (acetylcholinesterase (Yt blood group))
- TACR3 (tachykinin receptor 3)
- TAC1 (tachykinin precursor 1)
- MYBPC1 (myosin binding protein C1)
- OPN4 (opsin 4)
- ADA (adenosine deaminase)
- GAD2 (glutamate decarboxylase 2)
- PNOC (prepronociceptin)
- NR1I2 (nuclear receptor subfamily 1 group I member 2)
- ERBB4 (erb-b2 receptor tyrosine kinase 4)
- GRM1 (glutamate metabotropic receptor 1)
- CD59 (CD59 molecule (CD59 blood group))
- DLL1 (delta like canonical Notch ligand 1)
- PYY (peptide YY)
- DBH (dopamine beta-hydroxylase)
- CHAT (choline O-acetyltransferase)

Gene list: lateral posterior nucleus
A narrow strip of cell groups on the dorsomedial surface of the thalamus. It includes the lateral dorsal nucleus, lateral posterior nucleus, and the PULVINAR. (BRENDA Tissue and Enzyme Source Ontology, BTO_0004351)
